GO term: NAD+-protein-histidine ADP-ribosyltransferase activity
Species: Rattus norvegicus
Database: Gene Ontology annotations
Description: Catalysis of the reaction: L-histidyl-[protein] + NAD+ = H+ + Nt-(ADP-D-ribosyl)-L-histidyl-[protein] + nicotinamide.
Identifier: GO:0140815
Parent terms: is a NAD+-protein mono-ADP-ribosyltransferase activity
Aspect: molecular function
Evidence codes: IEA electronic annotation; ISO sequence orthology; ISS sequence or structural similarity

Genes annotated directly (1):
- Parp1 (poly (ADP-ribose) polymerase 1): enables, ISS; IEA; ISO
